# RETICULOCYTE SMALL

Organism: Homo sapiens
Source: SignatureDB (Staudt laboratory)

Genes (20):
ALAS2, BNIP3L, R3HDM4, TENT5C, FBXO7, FTL, HBA1, HBB, HBG2, HBM, NCOA4, OAZ1, STMP1, SLC25A37, SLC25A39, SNCA, STRADB, TPT1, UBA52, UBB
